Organism: Homo sapiens
Source: miEAA, miRWalk GO mature

microRNAs (6):
- hsa-miR-26b-5p
- hsa-miR-148b-3p
- hsa-miR-335-5p
- hsa-miR-9-5p
- hsa-miR-128-3p
- hsa-miR-124-3p

microRNA set: GO0015695 organic cation transport
